N4bp2l2
Mus musculus, miEAA, miRTarBase mature

microRNAs (18):
mmu-miR-1195, mmu-miR-141-3p, mmu-miR-17-5p, mmu-miR-200a-3p, mmu-miR-26a-5p, mmu-miR-290a-5p, mmu-miR-292a-5p, mmu-miR-3089-5p, mmu-miR-340-5p, mmu-miR-346-5p, mmu-miR-3961, mmu-miR-665-3p, mmu-miR-669h-3p, mmu-miR-669k-3p, mmu-miR-679-5p, mmu-miR-758-3p, mmu-miR-804, mmu-miR-873a-5p
